# NCAN

Organism: Homo sapiens
Source: miEAA, miRTarBase mature

microRNAs (36):
hsa-miR-4742-5p hsa-miR-6502-3p hsa-miR-6165 hsa-miR-8068 hsa-miR-6867-5p hsa-miR-4645-5p hsa-miR-5010-3p hsa-miR-522-5p hsa-miR-24-3p hsa-miR-519b-5p hsa-miR-1286 hsa-miR-3619-5p hsa-miR-519c-5p hsa-miR-4673 hsa-miR-377-3p hsa-miR-186-3p hsa-miR-4530 hsa-miR-711 hsa-miR-4305 hsa-miR-147a hsa-miR-520c-5p hsa-miR-518e-5p hsa-miR-523-5p hsa-miR-518f-5p hsa-miR-1911-3p
hsa-miR-519a-5p hsa-miR-6818-5p hsa-miR-518d-5p hsa-miR-574-5p hsa-miR-761 hsa-miR-526a-5p hsa-miR-4733-3p hsa-miR-4455 hsa-miR-214-3p hsa-miR-342-3p hsa-miR-4777-5p
